# Docosahexaenoic Acids

Organism: Homo sapiens
Source: Enrichr library PhenGenI Association 2021
Set type: genes mapped to variants associated with a trait
Resource: https://www.ncbi.nlm.nih.gov/gap/phegeni

Genes (37):
PALMD, LINC01206, PWRN1, SLIT2, ELOVL2, PLPPR4, LOC101928191, FEN1, SOX5, HLA-DMA, MMADHC, FADS2, DPP4, TMEM266, RPL31P41, SYCP2L, LRRC4C, EPHA4, BARX2, LINC00906, DNAJC5B, MIR4268, RPS26P13, ELOVL2-AS1, VAV3,
SLC25A1P5, TTC12, CYP7B1, LINC01082, RNU7-51P, FADS1, CUX1, PLXNA2, TRE-CTC9-1, SNORD3P3, MIR6774, KDM4C
